Organism: Xenopus laevis
Source: Alliance of Genome Resources disease annotations
Evidence codes: IEA electronic annotation

Associated genes (2):
- hoxa13.S (homeobox A13 S homeolog): implicated via orthology, IEA based on HOXA13 (Hsa)
- hoxa13.L (homeobox A13 L homeolog): implicated via orthology, IEA based on HOXA13 (Hsa)

Disease: hand-foot-genital syndrome
A syndrome characterized by distal limb defects (short thumbs and first toes, clinodactyly of the fifth fingers, delayed ossification of the wrist and ankle bones), urogenital defects and that has material basis in heterozygous mutation in the HOXA13 gene on chromosome 7p15.
Identifier: DOID:0060739
Synonyms: hand-foot-uterus syndrome; HFG; HFGS; HFG syndrome; HFU; HFU syndrome
Parent terms: is a autosomal dominant disease; is a syndrome; is a Congenital Foot Deformities; is a Urogenital Abnormalities; is a Congenital Hand Deformities; is a Multiple Abnormalities
